# perichordal connective tissue

Organism: Danio rerio
Source: Alliance of Genome Resources curated wild-type expression
Aspect: zebrafish anatomy

Portion of connective tissue which surrounds the notochord.

Genes expressed here (1):
- col12a1a (collagen, type XII, alpha 1a): (Hatching:Long-pec, immunohistochemistry) PMID:18983916; (Larval:Protruding-mouth, immunohistochemistry) PMID:18983916; 1 more

Identifier: ZFA:0001633
Parent terms: is a portion of connective tissue
